Organism: Homo sapiens
Source: ChEA3 tissue library, other lower GI
Content: genes co-expressed with the factor in samples of this tissue

Co-expressed genes (300):
BARHL2, PRSS3P3, CABP2, CELA3A, PRSS1, CPA1, PRSS3P2, CELA2B, CPA2, CELA3B, PRSS3P4, PNLIPRP1, AMY2B, MTHFD2P5, PRSS3P5, CELA1, AHCYP8, CTRL, PNLIP, AHCYP7, RP5-1108M17.5, AHCYP5, RP11-107C16.2, PRSS3P1, KRT8P10,
MT1P3, RPSAP28, RP11-543E8.2, OTX2, RP5-837J1.1, CCKAR, RP4-803A2.1, NDUFB9P2, SLC39A12, HTR2C, PSCA, AC099535.4, RPS23P7, RP11-329A14.2, AC000077.2, RPSAP31, RP11-59O2.1, RP3-406A7.1, LIPF, BIRC8, RPS15AP25, RPL36AP6, ALDH7A1P3, AC006445.6, RPSAP25,
AC108039.1, AC114755.4, GRM8, RPL10L, RP11-716A19.3, RP11-28P17.3, RPS7P6, F5, RP11-92C4.4, RP11-109P14.8, EEF1A1P27, RPSAP23, RPL7P5, RP11-166J22.1, BPIFB3, RPLP0P11, RP11-958J22.2, RPS15AP9, RP6-29D12.3, EEF1A1P10, RP11-334L9.1, HNRNPCP10, RP11-96L14.8, RPS16P9, NECAP1P1,
NUCLEOLINP2, RP11-571E6.1, AC017079.3, ARL2BPP2, RP5-836E8.1, DDX6P1, MFRP, RP11-429H5.1, MTCYBP5, AC005229.5, AHCYP2, NCAN, PDIA2, RP11-467L13.4, RP11-355K23B.1, CTD-2501O3.2, RPL17P51, SLC13A4, RP11-147K6.2, RP11-352B15.5, RP13-75G22.1, RP11-313E4.1, TTR, AC234582.1, SLC25A5P8,
EEF1A1P15, PTF1A, SAR1AP1, BRWD1P1, ATP5MC2P1, IRS4, PA2G4P1, RP11-392C20.1, CTC-398G3.2, RP11-286H14.4, RP11-39C10.1, PPIL1P1, RP11-396C23.3, PNKDP1, ATP4B, RP11-753E22.2, ASS1P6, BTF3P9, BTF3L4P3, RP11-343B5.1, RP11-204K16.1, CLDN18, FLT1P1, DPP3P1, CCDC140,
AC006026.9, RP11-347C18.1, COPS5P1, BSX, AC021021.1, RP11-467N20.7, SHC1P1, CTD-2643K12.1, BLOC1S2P1, RP11-629O4.1, HINT1P2, RP11-759L5.2, TFF1, AIFM3, RP11-810O3.2, CYCSP48, RPL4P4, EEF1B2P2, CTA-714B7.4, FAF2P1, RP11-388B24.4, SNRPCP8, FAM8A3P, CYCSP42, RP11-411B10.5,
EEF1A1P12, COL9A1, RP11-476I15.6, HNRNPH1P2, RP3-510O8.3, COL9A3, RP11-241F15.9, CLIC6, CCT4P1, TMSB10P2, RP11-361A23.3, MTHFD2P7, API5P1, RP11-636N17.1, MUC6, ATP5F1BP1, AC004920.2, RPL7AP38, INS, BMI1P1, RAB1C, IGLCOR22-1, RP11-66B24.3, UTS2R, THAP12P6,
RP4-655L22.4, MTND5P10, RPL17P20, RHBDF1P1, RP11-481K9.4, PHF2P2, MRPL2P1, SNRPGP8, PCDHGB6, FGF23, CCNQP2, SBF1P1, RP11-77P16.1, AC092638.2, RP11-672L10.5, HLA-DRB8, RPS8P3, IMPDH1P4, GFAP, SOX3, CFL1P4, FARSBP1, RP1-37N7.5, RPLP0P6, SLC22A17,
CILP2, CYP4F9P, CTD-2122P11.1, RAX, RP11-417L14.1, RP4-724P12.1, RP11-96C23.12, ZIC1, SLC26A9, RP11-560G2.2, COL8A2, RP11-815J4.5, CASR, ANXA10, CTD-2533K21.1, NACA3P, RP11-342M1.7, RAD23BP2, DLK1, RP11-543B16.2, RP11-451J24.1, RP11-136G2.1, VDAC1P10, ZIC4, PES1P2,
RP11-524L6.2, CDK7P1, COX5BP1, WIF1, CLIC1P1, KRT18P43, SEPTIN7P8, RPL4P3, RP11-322A17.1, C1DP2, BHLHE23, ENTR1P2, FTH1P5, LA16C-3G11.7, HMGB1P12, DPP3P2, PABPC1P10, FXYD6P1, RP11-700P18.1, PAX3, RP11-129H15.4, RP3-426I6.2, HSPD1P2, RP11-438O11.1, AC009263.2,
CRIP1P4, BAGE5, RP3-486I3.4, MTCO1P35, AC125238.2, AMH, RPS8P6, SDC4P, RIOK3P1, AC009502.1, CTRB2, HNRNPA3P16, SLC17A6, MRM3P2, ATP5PBP7, CTD-2061E19.1, TAB3P1, RP11-804M7.2, RP1-101G11.2, CTD-2620I22.2, ABCF2P1, CHCHD3P1, COL9A2, PLA2G1B, GNAI2P1,
CCNQP3, MSNP1, RPTN, TUBB4BP7, TUBB8P6, FZD8, MTCL1P1, CLPS, HNRNPA1P18, SYCN, TGM6, RPL29P24, CEL, LAPTM4BP1, RP11-196D18.2, AC005014.5, BARX1, ZIC2, PAICSP2, NUS1P4, MTCYBP12, SEPHS2P1, CBLIF, CTRB1, RP11-416L21.2

Transcription factor: NEUROG1 (neurogenin 1)
